# prostaglandin-endoperoxide synthase activity (GO:0004666)

Organism: Homo sapiens
Source: miEAA, GO Annotations indirect mature

microRNAs (48):
hsa-miR-181a-5p, hsa-miR-124-3p, hsa-miR-4675, hsa-miR-324-3p, hsa-miR-125a-5p, hsa-miR-4319, hsa-miR-6799-3p, hsa-miR-16-5p, hsa-miR-1249-5p, hsa-miR-4324, hsa-miR-199a-3p, hsa-miR-146a-5p, hsa-miR-128-3p, hsa-miR-558, hsa-miR-26a-5p, hsa-miR-7847-3p, hsa-miR-4446-3p, hsa-miR-3120-5p, hsa-let-7b-5p, hsa-miR-101-3p, hsa-miR-632, hsa-miR-7976, hsa-miR-379-3p, hsa-miR-137-3p, hsa-miR-18a-3p,
hsa-miR-4288, hsa-miR-7153-5p, hsa-miR-4741, hsa-miR-3651, hsa-miR-146b-3p, hsa-miR-125b-5p, hsa-miR-1913, hsa-miR-874-3p, hsa-miR-626, hsa-miR-132-3p, hsa-miR-199a-5p, hsa-miR-335-5p, hsa-miR-3173-5p, hsa-miR-346, hsa-miR-26b-5p, hsa-miR-143-3p, hsa-miR-6797-5p, hsa-miR-4721, hsa-miR-6876-3p, hsa-miR-204-5p, hsa-miR-144-3p, hsa-miR-6515-5p, hsa-miR-589-5p
